# Nephrolithiasis_Kidney_GSE10162

Organism: Homo sapiens
Source: Harmonizome dataset GEO Signatures of Differentially Expressed Genes for Diseases
Set type: disease perturbation
Association: gene-disease associations by differential expression of gene following disease perturbation
Measurement: gene expression by microarray

Increased expression (300):
ZFP36, TREH, SLC25A46, DEPDC1B, HBEGF, VDR, UBR4, ADAT2, TM6SF2, FAM114A2, TRIM63, NFKBIA, TUFT1, TMEM39A, FUOM, CAP1, HMGCS1, SQLE, TMPRSS2, PIGF, ECHS1, CNDP1, SDC4, MLXIPL, NUAK2,
CLIC4, CLU, TANC1, TMBIM4, MEP1B, CITED2, RHBG, CHID1, PNPLA6, DUSP1, ADAMTS1, SERPINF2, SLC16A7, MRPL44, HPF1, INTS9, OSBPL8, PPP2R1A, RBBP4, ACOT9, TTI1, AGTR1, ELF3, COX18, NDRG3,
APOM, SNU13, FTCD, CLSTN1, AADAT, PAK1IP1, WDR6, CNOT6, ENPEP, ERGIC3, JTB, SCAMP2, RNF26, GNA14, PLEKHB1, GPC4, TTC13, SLC25A15, RDH10, TNFRSF21, PES1, CDK5RAP1, CROCC, AP1S3, CBX6,
SAMD9L, BLVRA, SUSD2, DPY19L3, UMOD, EGR1, CD74, NOCT, MOGAT1, HDAC1, NHP2, RARS2, TMEM25, ETHE1, ACSL5, PPM1H, COL4A4, SERF2, FBXO36, BSDC1, UBIAD1, LAP3, CLCN3, THUMPD2, GRAMD1B,
SLC35B3, JUN, FGD5, PIGR, TMIGD1, SEC16A, RPA1, ERRFI1, IGF1R, SLC26A4, THBS1, IQCF1, TRIM41, RPL15, ZC3H11A, EHMT1, PRMT1, UBC, CMIP, CD9, VASP, CHD1L, CEBPD, SCRN3, MED28,
CACHD1, GLYR1, RRP36, GPD1L, CSRP1, CADM1, H1-0, SNAP47, PHAX, TSN, MARK3, DENND5A, RELB, CALB1, IGSF11, SUCNR1, PLXNB1, DALRD3, PIAS1, BDH1, SLC22A2, HLA-DQA1, ABCC4, NIPSNAP1, GADD45G,
PPP4R2, SLC15A2, NUDT8, INPP5B, CC2D1A, EPC2, SPINT2, CSF1R, SPCS3, PARL, SEC23IP, SRSF3, SPINK8, HDDC3, CAMLG, EMG1, CDR2, LYZ, CCDC90B, LARP4B, LITAF, LRPAP1, PPP1CA, PTPDC1, NIBAN2,
ZWILCH, TTC1, TMEM185A, PIN1, TRIM7, SLC11A1, GRK2, TDG, MKRN1, VPS8, CLCNKA, HAUS7, LPIN1, SLC10A2, ORC3, UAP1, SHMT1, HNRNPA0, AHCY, NUMA1, PLEKHF1, SLC2A4, WNT5A, COL1A1, CTNNB1,
PFN1, HLA-DRB5, AURKAIP1, NAA50, C18orf32, L2HGDH, NAT1, GDF15, CRYZL1, SMAD4, SF3B1, TLCD2, KDELR2, SLC38A6, CRYM, PVALB, KCNC4, TMEM147, IDI1, HIPK3, MED30, MRPS30, CLN3, HAAO, PMPCB,
TSPAN5, CRTAP, CELSR1, ARID2, ZNHIT2, IDUA, USF3, MTMR10, NGRN, ARHGEF10L, PRR5, CMBL, UGT2B28, GOLGA5, SORL1, COPB1, PHLDA3, RHOC, BOC, FCF1, MACROD1, TMOD1, CLDN7, FAM43A, HTRA1,
IYD, RFC5, GDPD3, WDFY2, SPNS2, KYAT1, MAP3K4, CCNDBP1, SNX7, ARHGAP5, CEACAM1, QPRT, SLC7A13, ATP6V0D2, GLOD4, DYNLT2B, NBR1, FAM234A, APBA3, MTSS1, NONO, POLR3E, ROGDI, TM4SF1, POLR2K,
B4GALT1, PIM3, HDAC6, PHB1, CDIPT, TRIM28, VKORC1, TOX3, TNS1, RAPGEF2, COL4A3, CSGALNACT1, TRIP6, CHSY1, SMAGP, NR4A1, TESC, CCN1, B3GAT2, CSRP2, MRPL14, MTMR4, VPS37A, BOD1, IFITM2

Decreased expression (300):
HEXA PAM SNRNP40 GUK1 NPL EHHADH TSPO ACAA2 CYP4A22 TRPV4 DECR1 AGL PLEKHA7 HLF RAP1B C8G PXMP4 ZNF322 APRT USP38 RRAGD IARS1 CDH2 SPC25 GLO1
MCCC1 DCST2 CXCL16 CDK4 DUSP23 CLCN5 KDM2B TARS3 BEX4 RNF145 TST ABCA3 PROM1 SLCO3A1 CREG1 B3GNT3 SOWAHB MRPS33 BRAP TMEM252 CASK PGPEP1 CA14 TGM1 LRRC59
VNN1 DNAJB11 COL27A1 PSAP SLC7A7 ID3 RAB22A IRF8 TSPAN33 NRIP1 GHITM DYNLT3 LPL MAN2A1 UFSP2 SLC13A1 HOXA9 SPTLC2 TMX1 DOCK5 CRIPT TFPI ITGB1BP1 MCOLN3 IGFBP3
C1orf198 BTAF1 AP1AR SLC25A5 TMEM82 MANBA AADAC ALDH3A2 PBX3 LGALS3BP RNASE4 SLC22A23 PPP2R3A GJB1 CTSH ADI1 SLC22A8 CHN2 GC STX7 CAMK1 NEURL1B CYP4A11 C9orf72 EIF2S2
CEBPA ECI1 RETSAT SLC40A1 TIGD2 TGFBR3 ADM2 FAM91A1 DPP7 TMED6 FABP7 ID4 MLX PC SLC66A2 TMEM106A PER2 MDK GLRX TTR RPIA DECR2 PLCXD2 SLC6A19 CCND1
C9orf152 SLC35A5 GGA2 EDF1 ABCA1 BHLHE40 WWTR1 RRAGC SC5D NCOA3 UGT2B10 IGFALS GMPPA APOB HPD NBN HSDL1 CDA B3GALNT1 LGALS1 RAB11FIP5 IGFBP1 NDUFS6 NPM1 ZFP36L2
AXL DGLUCY HMGCS2 PHYHD1 NR1D2 DENND3 YWHAB CISD2 EXOSC5 SLC6A8 PPP1R12C MMD GPR146 RTL8B LIPA SERPINB8 AMPD3 RUSF1 TRIP4 NRBP1 POGLUT3 TSTD1 C1QTNF12 STARD4 SERINC3
COCH CREB3L2 SWT1 SOX18 LMTK2 SMARCE1 UPF1 ELAC2 GJB2 SEC61A1 ETV2 CTSZ CDC34 SLC13A2 CLIP4 DHPS RNF167 COASY GLDC EIF3L STAB2 PSAT1 HSPA13 RBM34 OAT
MRPL34 EIF4E2 TRIP10 ZNF267 LSM4 PTTG1 NEK3 SLC39A5 CCDC97 PSMA4 UNC5C NARS1 HSD17B4 DPP4 DDI2 GSPT1 CHMP6 MATR3 PHLDA2 MCOLN1 NUS1 GUSB HOXB8 PARD6A H2AC25
FABP5 RAD1 COQ10A EIF4A1 CYP24A1 SMARCAD1 C11orf86 SLC30A9 UGDH PSMD6 NR1I2 TMEM116 EMC2 CYB561 PEX7 CDK19 TNFAIP8 PM20D1 SAP130 ANKRD11 REEP3 SH3BGRL3 PIGY DHRS4 ERO1B
APLP2 EIF4EBP1 VPS36 DHX29 POU2F3 CD99L2 RENBP NSMAF MAN2B2 GRN AKAP1 DHX57 KLF3 SLC16A4 HECA C19orf67 TXNDC15 RAB17 CADM4 HTR3A ACSM3 DAP HSD11B1 GUCY1A1 LMOD1
NUDT16L1 SIGMAR1 PLIN2 SCOC WDR45 ARL6IP1 STK40 LANCL1 PUM3 NAA15 DNAJC3 ADAM9 MANF SLC25A39 RUNX2 KCNK7 NIPSNAP3A ALDH9A1 ZNF519 DHFR ATP7A MAVS CBR1 COL6A3 LPAR3

Study: GSE10162
Link: http://www.ncbi.nlm.nih.gov/geo/query/acc.cgi?acc=GSE10162
